Disease: asphyxiating thoracic dystrophy 2
Species: Mus musculus
Database: Alliance of Genome Resources disease annotations
Description: An asphyxiating thoracic dystrophy that has material basis in homozygous mutation in the IFT80 gene on chromosome 3q25.
Identifier: DOID:0110086
Synonyms: ATD2; short-rib thoracic dysplasia 2 with or without polydactyly; SRTD2
Parent terms: is a asphyxiating thoracic dystrophy; is a autosomal recessive disease
Evidence codes: IEA electronic annotation; TAS traceable author statement

Associated genes (1):
- Ift80 (intraflagellar transport 80): implicated, TAS (Ift80<Gt(AN0245)Wtsi>) PMID:21227999 | implicated via orthology, IEA based on IFT80 (Hsa), ift80 (Dre)
